# Optic Neuropathy, Ischemic

Organism: Homo sapiens
Source: DisGeNET, all sources
Class: Disease or Syndrome

Score 0.3 or more (1):
IFNA2

Score 0.1 to 0.3 (1):
- BECN1 (beclin 1)

Score below 0.1, mostly text-mined (7):
GP1BA MTHFR MT-ND1 NOS3 NOTCH3 NTRK2 GSAP

UMLS: C0155305
